mRNA binding (part 2 of 2)
Arabidopsis thaliana, Gene Ontology annotations

Binding to messenger RNA (mRNA), an intermediate molecule between DNA and protein. mRNA includes UTR and coding sequences, but does not contain introns.

Identifier: GO:0003729
Parent terms: is a RNA binding
Child terms with annotated genes: mRNA 3'-UTR binding (30); iron-responsive element binding (3); triplet codon-amino acid adaptor activity (11); mRNA 5'-UTR binding (7); mRNA cap binding (2); mRNA CDS binding (1); sequence-specific mRNA binding (11)
Aspect: molecular function
Evidence codes: HDA high-throughput direct assay; IBA biological aspect of ancestor; IDA direct assay; IEA electronic annotation; IPI physical interaction; NAS non-traceable author statement; TAS traceable author statement

Genes annotated directly, continued:
- EIF4B2: enables, HDA PMID:27729395; IDA PMID:32344669; IBA
- EIF4G: enables, HDA PMID:27729395; IDA PMID:32344669; IBA
- eIFiso4G1: enables, HDA PMID:27729395; IDA PMID:32344669; IBA
- EIN2: enables, HDA PMID:27729395; IDA PMID:32344669
- ELF9: enables, IDA PMID:19376936
- EMB1080: enables, HDA PMID:27729395; IDA PMID:32344669; IEA
- emb1138: enables, HDA PMID:27729395; IDA PMID:32344669
- emb1473: enables, IDA PMID:32344669; IBA; IEA
- EMB1586: enables, IDA PMID:32344669
- EMB1865: enables, IDA PMID:32344669; IEA; IBA
- emb2171: enables, IDA PMID:32344669
- EMB2261: enables, IDA PMID:32344669
- EMB2279 (pentatricopeptide (PPR) repeat-containing protein): enables, IDA PMID:32344669
- EMB2296: enables, HDA PMID:27729395; IDA PMID:32344669
- emb2386: enables, HDA PMID:27729395; IDA PMID:32344669
- emb2394 (Ribosomal protein L6 family): enables, IDA PMID:32344669
- emb2444: enables, HDA PMID:27729395; IDA PMID:32344669
- EMB25: enables, IDA PMID:32344669
- EMB269: enables, IDA PMID:32344669
- emb2726: enables, HDA PMID:27729395; IDA PMID:32344669; IEA
- emb2738: enables, IDA PMID:32344669
- emb2746: enables, IDA PMID:32344669
- EMB2765: enables, HDA PMID:27729395; IDA PMID:32344669
- EMB3010 (Ribosomal protein S6e): enables, HDA PMID:27729395; IDA PMID:32344669; IEA
- EMB3103: enables, IDA PMID:32344669; IBA
- EMB3108: enables, IDA PMID:32344669; IBA
- EMB3113: enables, IDA PMID:32344669; IEA
- EMB3126: enables, IDA PMID:32344669; IBA
- EMB3137: enables, IDA PMID:32344669
- EMB976: enables, IDA PMID:32344669; IBA
- ENH1: enables, IDA PMID:32344669
- ERD14: enables, IDA PMID:32344669
- ERD4: enables, IDA PMID:32344669
- FBA2: enables, IDA PMID:32344669
- FBA4: enables, IDA PMID:32344669
- FBA5 (Aldolase superfamily protein): enables, IDA PMID:32344669
- FBA6: enables, IDA PMID:32344669
- FBA8: enables, IDA PMID:32344669
- FBR12: enables, IDA PMID:32344669
- FIB1: enables, IDA PMID:32344669
- FIB2: enables, IDA PMID:32344669
- FTSH1: enables, IDA PMID:32344669; IEA
- FUG1: enables, IDA PMID:32344669
- GAPA: enables, IDA PMID:32344669
- GAPA-2: enables, IDA PMID:32344669
- GAPB: enables, IDA PMID:32344669
- GGT1: enables, IDA PMID:32344669; IEA
- GHS1: enables, IDA PMID:32344669
- GLDP1: enables, IDA PMID:32344669
- GLDP2: enables, IDA PMID:32344669
- GLU1: enables, IDA PMID:32344669
- GOX1 (Aldolase-type TIM barrel family protein): enables, IDA PMID:32344669
- GOX2: enables, IDA PMID:32344669
- GR-RBP2: enables, IDA PMID:32344669; IBA
- GR-RBP3: enables, IDA PMID:32344669; IBA
- GR-RBP5: enables, HDA PMID:27729395; IDA PMID:32344669; IBA
- GR-RBP6: enables, IDA PMID:32344669; IBA
- GRP2: enables, IDA PMID:17123099; IDA PMID:17963727; HDA PMID:27729395; IDA PMID:32344669; 2 more
- GRP2B: enables, HDA PMID:27729395; IDA PMID:32344669; IBA; IEA
- GRP7: enables, IDA PMID:23042250; HDA PMID:27729395; IDA PMID:32344669; IBA; 1 more
- GS2: enables, IDA PMID:32344669
- GSR2: enables, IDA PMID:32344669
- GUN5: enables, IDA PMID:32344669
- HA11: enables, IDA PMID:32344669
- HA9 (H[+]-ATPase 9): enables, IDA PMID:32344669
- HCF107: enables, IDA PMID:32344669; IEA
- HCF152: enables, IDA PMID:12782738; IBA
- HCF173: enables, IDA PMID:32344669
- HO4: enables, IDA PMID:32344669
- HOG1: enables, IDA PMID:32344669
- HPR: enables, IDA PMID:32344669
- HSC70-1: enables, IDA PMID:32344669
- HSP81-2: enables, HDA PMID:27729395; IDA PMID:32344669
- HSP81-3 (heat shock protein 81-3): enables, IDA PMID:32344669
- Hsp81.4: enables, IDA PMID:32344669
- HUA1: enables, IDA PMID:32344669; IBA; IEA
- IMP4: enables, IDA PMID:32344669
- J2: enables, IDA PMID:32344669
- J3: enables, IDA PMID:32344669
- KIN2: enables, IDA PMID:32344669
- La1: enables, IDA PMID:32344669; IBA; IEA
- LARP1a: enables, TAS PMID:24332370; HDA PMID:27729395; IDA PMID:32344669; IEA
- LARP1b: enables, HDA PMID:27729395; IDA PMID:32344669; IBA; IEA
- LARP1c: enables, HDA PMID:27729395; IDA PMID:32344669; IEA
- LARP6b: enables, HDA PMID:27729395; IDA PMID:32344669; IBA; IEA
- LBA1: enables, HDA PMID:27729395
- LHB1B2: enables, IDA PMID:32344669
- LHCA1: enables, IDA PMID:32344669
- LHCA3: enables, IDA PMID:32344669
- LHCA4: enables, IDA PMID:32344669
- LHCB2.2: enables, IDA PMID:32344669
- LHCB2.3: enables, IDA PMID:32344669
- LHCB4.1: enables, IDA PMID:32344669; IEA
- LHCB4.2: enables, IDA PMID:32344669; IEA
- LHCB5: enables, IDA PMID:32344669
- LHCB6: enables, IDA PMID:32344669
- LIF2: enables, HDA PMID:27729395; IDA PMID:32344669; IBA
- LOI1: enables, IDA PMID:32344669
- LOS1 (Ribosomal protein S5/Elongation factor G/III/V family protein): enables, HDA PMID:27729395; IDA PMID:32344669
- LOS4: enables, IDA PMID:32344669; IBA
- LOX2: enables, IDA PMID:32344669
- LPA66: enables, IDA PMID:32344669
- LSM6B: enables, IDA PMID:32344669
- MAC5A: enables, HDA PMID:27729395; IDA PMID:32344669; IEA
- MAC5B: enables, IDA PMID:32344669; IEA
- MAP1C: enables, IDA PMID:32344669
- MBF1A: enables, HDA PMID:27729395; IDA PMID:32344669
- MBF1B: enables, IDA PMID:32344669
- MDAR1: enables, IDA PMID:32344669
- MEE22: enables, IDA PMID:32344669
- MEE40: enables, IDA PMID:32344669; IDA PMID:37311175; IBA
- ML1 (MEI2-like protein 1): enables, HDA PMID:27729395; IDA PMID:32344669; IEA
- ML4: enables, HDA PMID:27729395; IDA PMID:32344669; IEA
- ML5: enables, HDA PMID:27729395; IDA PMID:32344669
- MORF6: enables, IDA PMID:32344669
- MORF9: enables, IDA PMID:32344669
- MOS1: enables, HDA PMID:27729395; IDA PMID:32344669
- MS2: enables, IDA PMID:32344669
- MTO3 (S-adenosylmethionine synthetase family protein): enables, HDA PMID:27729395; IDA PMID:32344669
- MTSSB: enables, IDA PMID:32344669
- NACA2: enables, IDA PMID:32344669
- NFXL1: enables, HDA PMID:27729395; IDA PMID:32344669
- NHL3: enables, IDA PMID:32344669
- NIA2 (nitrate reductase 2): enables, IDA PMID:32344669
- NIT2: enables, IDA PMID:32344669
- NIT3: enables, IDA PMID:32344669
- NMD3: enables, IDA PMID:32344669
- NOXY38: enables, IDA PMID:32344669
- NPQ4: enables, IDA PMID:32344669
- NSN1 (GTP-binding family protein): enables, IDA PMID:32344669
- NSP1: enables, HDA PMID:27729395
- NUC-L1: enables, HDA PMID:27729395; IDA PMID:32344669
- OASA1 (O-acetylserine (thiol) lyase (OAS-TL) isoform A1): enables, IDA PMID:32344669
- OEP16-1: enables, IDA PMID:32344669
- OEP6: enables, IDA PMID:32344669
- OLEO2: enables, HDA PMID:27729395
- OTP70: enables, IDA PMID:32344669
- OTP81: enables, IDA PMID:32344669
- OTP84: enables, IDA PMID:32344669
- OTP86: enables, IDA PMID:32344669; IEA
- OVA5: enables, IDA PMID:32344669
- P40 (40s ribosomal protein SA): enables, HDA PMID:27729395; IDA PMID:32344669
- PAB2: enables, HDA PMID:27729395; IDA PMID:32344669; IEA
- PAB4: enables, HDA PMID:27729395; IDA PMID:32344669; IEA
- PAB8: enables, HDA PMID:27729395; IDA PMID:32344669; IEA
- PABN1: enables, HDA PMID:27729395; IDA PMID:32344669
- PCR1: enables, IDA PMID:32344669
- PDE334: enables, IDA PMID:32344669
- PDE338: enables, IDA PMID:24053212; IDA PMID:27462450; IDA PMID:30962391; IDA PMID:32344669
- PDE340 (P-loop containing nucleoside triphosphate hydrolases superfamily protein): enables, IDA PMID:32344669
- PEN3: enables, IDA PMID:32344669
- petA: enables, IDA PMID:32344669
- petB: enables, IDA PMID:32344669
- PETC: enables, IDA PMID:32344669
- PFL: enables, HDA PMID:27729395; IDA PMID:32344669
- PGK1: enables, IDA PMID:32344669
- PGR3: enables, IDA PMID:32344669; IBA
- PGY2: enables, IDA PMID:32344669
- PHIP1: enables, IPI with RAN2 PMID:18621982
- PHOT1: enables, HDA PMID:27729395
- Phox2: enables, IDA PMID:32344669
- PHT3;1 (phosphate transporter 3;1): enables, IDA PMID:32344669; IEA
- PHT3;2: enables, IDA PMID:32344669; IEA
- PHYA: enables, HDA PMID:27729395
- PIP2A: enables, HDA PMID:27729395
- PIP2B: enables, HDA PMID:27729395
- PIP2E: enables, IDA PMID:32344669
- PIP3: enables, HDA PMID:27729395; IDA PMID:32344669
- PME3: enables, IDA PMID:32344669
- PMEAMT: enables, IDA PMID:32344669
- PMH2: enables, IDA PMID:32344669
- PNM1: enables, HDA PMID:27729395; IDA PMID:32344669; IBA
- PORA (protochlorophyllide oxidoreductase A): enables, IDA PMID:32344669
- PORB: enables, IDA PMID:32344669
- PPI1: enables, HDA PMID:27729395; IDA PMID:32344669
- PPR2: enables, IDA PMID:32344669; IEA; IBA
- PPR596: enables, IDA PMID:32344669; IBA; IEA
- PR5: enables, IDA PMID:32344669
- PRPL28: enables, IDA PMID:32344669
- PRPL35: enables, IDA PMID:32344669
- PRPS20 (chloroplast 30S ribosomal protein S20): enables, IDA PMID:32344669
- PRXQ: enables, IDA PMID:32344669
- psaA: enables, IDA PMID:32344669
- psaB: enables, IDA PMID:32344669
- psaC: enables, IDA PMID:32344669
- PSAD-1: enables, IDA PMID:32344669
- PSAD-2: enables, IDA PMID:32344669
- PSAE-1 (Photosystem I reaction centre subunit IV / PsaE protein): enables, IDA PMID:32344669
- PSAF: enables, IDA PMID:32344669
- PSAL: enables, IDA PMID:32344669
- PSAO: enables, IDA PMID:32344669
- psbA: enables, IDA PMID:32344669
- psbB: enables, IDA PMID:32344669
- psbC: enables, IDA PMID:32344669
- psbD: enables, IDA PMID:32344669
- psbH: enables, IDA PMID:32344669
- PSBO1: enables, IDA PMID:32344669
- PSBO2 (photosystem II subunit O-2): enables, IDA PMID:32344669
- PSBP-1 (photosystem II subunit P-1): enables, IDA PMID:32344669
- PSBQA: enables, IDA PMID:32344669
- PSBR: enables, IDA PMID:32344669
- PSRP2: enables, IDA PMID:32344669; IBA
- PSRP4 (plastid-specific ribosomal protein 4): enables, IDA PMID:32344669
- PSRP6: enables, IDA PMID:32344669
- PTAC15: enables, IDA PMID:32344669
- PTB1: enables, IDA PMID:32344669; IBA; IEA
- PTB2: enables, IDA PMID:23192226; HDA PMID:27729395; IDA PMID:32344669; IBA; 1 more
- PTB3: enables, HDA PMID:27729395; IDA PMID:32344669; IBA
- PUM1: enables, IDA PMID:19682068; HDA PMID:27729395; IDA PMID:32344669; IBA; 1 more
- PUM2: enables, HDA PMID:27729395; IDA PMID:32344669; IBA; IEA
- PUM3: enables, IDA PMID:19682068; HDA PMID:27729395; IDA PMID:32344669; IBA; 1 more
- PUM4 (pumilio 4): enables, IDA PMID:19682068; HDA PMID:27729395; IDA PMID:32344669; IBA; 1 more
- PUM5: enables, IDA PMID:19682068; HDA PMID:27729395; IDA PMID:32344669; IBA; 1 more
- PUM6: enables, IDA PMID:19682068; HDA PMID:27729395; IDA PMID:32344669; IBA; 1 more
- PUM7 (pumilio 7): enables, IDA PMID:19682068; IBA
- PUR ALPHA-1: enables, HDA PMID:27729395; IDA PMID:32344669
- RABE1b: enables, IDA PMID:32344669
- RAN-1: enables, IDA PMID:32344669
- RAN2: enables, IDA PMID:32344669
- RAN3: enables, IDA PMID:32344669
- RARE1: enables, IDA PMID:32344669; IBA
- rbcL: enables, IDA PMID:32344669
- RBCS1A: enables, IDA PMID:32344669; IEA
- RBCS1B: enables, IDA PMID:32344669; IEA
- RBCS2B: enables, IDA PMID:32344669; IEA
- RBCS3B: enables, IDA PMID:32344669; IEA
- RBP-DR1: enables, IDA PMID:23437850; HDA PMID:27729395; IDA PMID:32344669; IBA; 1 more
- RBP1: enables, IPI with AT3G06780 PMID:25913162; IPI with DI21 PMID:25913162; IPI with Tudor1 PMID:25913162; IPI with AT5G11760 PMID:25913162
- RBP31: enables, HDA PMID:27729395; IDA PMID:32344669; IBA; IEA
- RBP45A: enables, HDA PMID:27729395; IDA PMID:32344669; IEA; IBA
- RBP45B: enables, HDA PMID:27729395; IDA PMID:32344669; IEA; IBA
- RBP47A: enables, HDA PMID:27729395; IDA PMID:32344669; IEA; IBA
- RBP47B: enables, HDA PMID:27729395; IDA PMID:32344669; IEA; IBA
- RBP47C: enables, HDA PMID:27729395; IDA PMID:32344669; IEA; IBA
- RBP47C': enables, HDA PMID:27729395; IDA PMID:32344669; IEA; IBA
- RCA: enables, IDA PMID:32344669
- RD22 (BURP domain-containing protein): enables, IDA PMID:32344669
- RH39: enables, IDA PMID:32344669
- RH8 (RNAhelicase-like 8): enables, HDA PMID:27729395; IDA PMID:32344669; IBA
- RHON1: enables, IDA PMID:32344669; IBA
- RIF10: enables, IDA PMID:32344669
- RIP1: enables, IDA PMID:32344669
- RLK902: enables, HDA PMID:27729395; IDA PMID:32344669
- RLM3 (disease resistance protein (TIR-NBS class)): enables, IDA PMID:32344669
- RNL: enables, IDA PMID:20844078
- ROC4: enables, IDA PMID:32344669
- RP1: enables, HDA PMID:27729395; IDA PMID:32344669
- RPL12-A: enables, IDA PMID:32344669; IBA; IEA
- RPL12-C: enables, IDA PMID:32344669; IBA; IEA
- rpl14: enables, IDA PMID:32344669
- RPL15: enables, IDA PMID:32344669; IEA
- rpl16: enables, IDA PMID:32344669
- RPL16A: enables, IDA PMID:32344669
- RPL16B: enables, HDA PMID:27729395; IDA PMID:32344669
- RPL18: enables, IDA PMID:32344669; IEA
- RPL18AA: enables, IDA PMID:32344669
- rpl2: enables, HDA PMID:27729395; IDA PMID:32344669
- rpl20 (ribosomal protein L20): enables, IDA PMID:32344669
- RPL21C: enables, IDA PMID:32344669
- rpl22: enables, IDA PMID:32344669
- rpl23: enables, IDA PMID:32344669; IEA
- RPL23AA: enables, IDA PMID:32344669; IEA
- RPL23AB: enables, IDA PMID:32344669; IEA
- RPL24 (Translation protein SH3-like family protein): enables, IDA PMID:32344669
- RPL24A: enables, IDA PMID:32344669; IBA; IEA
- RPL27 (ribosomal protein large subunit 27): enables, IDA PMID:32344669
- RPL27AB (Ribosomal protein L18e/L15 superfamily protein): enables, IDA PMID:32344669; IEA
- rpl32: enables, IDA PMID:32344669; IBA
- RPL34: enables, HDA PMID:27729395; IDA PMID:32344669
- RPL3P: enables, IDA PMID:32344669
- RPL4: enables, IDA PMID:32344669
- RPL5B: enables, IDA PMID:32344669
- RPL9: enables, IDA PMID:32344669
- rpoB: enables, IDA PMID:32344669
- rpoC1: enables, IDA PMID:32344669
- RPS1: enables, HDA PMID:27729395; IDA PMID:32344669; IBA
- RPS10: enables, IDA PMID:32344669
- RPS10B: enables, HDA PMID:27729395; IDA PMID:32344669
- rps11: enables, IDA PMID:32344669
- RPS11-BETA: enables, IDA PMID:32344669; IEA
- rps12: enables, IDA PMID:32344669
- rps12-A: enables, IDA PMID:32344669
- RPS13A: enables, IDA PMID:32344669
- rps14: enables, IDA PMID:32344669
- RPS15: enables, IDA PMID:32344669
- RPS17: enables, IDA PMID:32344669
- rps18: enables, IDA PMID:32344669
- RPS18C: enables, HDA PMID:27729395; IDA PMID:32344669
- RPS19: enables, IDA PMID:32344669
- rps2: enables, IDA PMID:32344669
- RPS28: enables, HDA PMID:27729395; IDA PMID:32344669
- rps3: enables, IDA PMID:32344669
- rps4: enables, IDA PMID:32344669
- RPS5A: enables, HDA PMID:27729395; IDA PMID:32344669; IBA
- RPS5B: enables, HDA PMID:27729395; IDA PMID:32344669; IBA
- RPS6: enables, HDA PMID:27729395; IDA PMID:32344669; IEA
- rps7: enables, IDA PMID:32344669; IBA
- RPS9: enables, IDA PMID:32344669
- RS27A: enables, IDA PMID:32344669
- RS2Z32: enables, IDA PMID:32344669; IBA; IEA
- RS2Z33: enables, IDA PMID:32344669; IBA; IEA
- RS31 (RNA-binding (RRM/RBD/RNP motifs) family protein): enables, IDA PMID:32344669; IBA
- RS41: enables, HDA PMID:27729395; IDA PMID:32344669; IBA
- RSZ21 (RS-containing zinc finger protein 21): enables, IDA PMID:32344669; IBA
- RSZ22 (serine/arginine-rich 22): enables, HDA PMID:27729395; IDA PMID:32344669; IBA; IEA
- RSZ22a: enables, IDA PMID:32344669; IBA; IEA
- RUB1 (uncharacterized protein): enables, IDA PMID:32344669; IBA; IEA
- SAC52: enables, HDA PMID:27729395; IDA PMID:32344669
- SAG24: enables, IDA PMID:32344669
- SAHH2: enables, IDA PMID:32344669
- SC35: enables, HDA PMID:27729395; IDA PMID:32344669; IBA
- SCL30: enables, HDA PMID:27729395; IBA
- SCL30A: enables, HDA PMID:27729395; IDA PMID:32344669; IBA
- SCO1 (Translation elongation factor EFG/EF2 protein): enables, IDA PMID:32344669
- SEX1: enables, IDA PMID:32344669
- SHM1: enables, IDA PMID:32344669
- SNRK2.5: enables, HDA PMID:27729395
- SNRNP-G: enables, HDA PMID:27729395
- SPP: enables, IDA PMID:32344669
- SR34: enables, HDA PMID:27729395; IDA PMID:32344669; IBA
- SR34a: enables, HDA PMID:27729395; IDA PMID:32344669; IBA
- SSR16: enables, IDA PMID:32344669
- STV1 (Ribosomal protein L24e family protein): enables, HDA PMID:27729395; IDA PMID:32344669; IBA; IEA
- SVR1: enables, IDA PMID:32344669
- SVR3: enables, IDA PMID:32344669
- SVR7: enables, HDA PMID:27729395; IDA PMID:32344669; IBA
- SWA1: enables, IDA PMID:32344669
- TCH3: enables, IDA PMID:32344669
- TIF3H1: enables, IDA PMID:32344669
- TIP2 (tonoplast intrinsic protein 2): enables, IDA PMID:32344669
- TLP18.3: enables, IDA PMID:32344669
- TPP2 (tripeptidyl peptidase ii): enables, IDA PMID:32344669
- TRX3: enables, IDA PMID:32344669
- TUA4: enables, HDA PMID:27729395
- TUB1: enables, IDA PMID:32344669; IEA
- TUB2: enables, IDA PMID:32344669; IEA
- TUB3: enables, IDA PMID:32344669; IEA
- TUB4: enables, IDA PMID:32344669; IEA
- TUB5: enables, IDA PMID:32344669; IEA
- TUB6: enables, IDA PMID:32344669; IEA
- TUB7: enables, IDA PMID:32344669; IEA
- TUB8: enables, IDA PMID:32344669; IEA
- TUB9: enables, HDA PMID:27729395; IDA PMID:32344669; IEA
- Tudor1: enables, HDA PMID:27729395; IDA PMID:32344669; IEA
- Tudor2: enables, HDA PMID:27729395; IDA PMID:32344669; IEA
- UAP56a: enables, IDA PMID:32344669; IBA
- UAP56b: enables, IDA PMID:32344669; IBA
- UBA1A: enables, HDA PMID:27729395; IDA PMID:32344669; IBA
- UBA2A: enables, HDA PMID:27729395; IDA PMID:32344669; IEA
- UBP1A: enables, HDA PMID:27729395; IDA PMID:32344669; IEA; IBA
- UBP1B: enables, HDA PMID:27729395; IDA PMID:32344669; IEA; IBA
- UBQ1: enables, IDA PMID:32344669; IBA; IEA
- UBQ10: enables, IDA PMID:32344669; IEA
- UBQ11: enables, IDA PMID:32344669; IBA; IEA
- UBQ12 (ubiquitin 12): enables, IDA PMID:32344669; IEA
- UBQ13: enables, IDA PMID:32344669; IBA; IEA
- UBQ14: enables, IDA PMID:32344669; IBA; IEA
- UBQ3: enables, IDA PMID:32344669; IBA; IEA
- UBQ4: enables, IDA PMID:32344669; IBA; IEA
- UBQ5: enables, HDA PMID:27729395; IDA PMID:32344669; IBA; IEA
- UBQ6: enables, IDA PMID:32344669; IBA; IEA
- UBQ7: enables, IDA PMID:32344669; IEA
- UBQ9: enables, IDA PMID:32344669; IBA; IEA
- UPF3: enables, HDA PMID:27729395; IBA
- VAR1: enables, IDA PMID:32344669; IEA
- VAR3: enables, IDA PMID:32344669; IBA
- VCS: enables, HDA PMID:27729395
- VIP2: enables, HDA PMID:27729395
- VLN2: enables, IDA PMID:32344669
- VLN3 (villin 3): enables, IDA PMID:32344669
- VLN4: enables, IDA PMID:32344669
- WHY1: enables, HDA PMID:27729395; IDA PMID:32344669; IBA
- WHY3: enables, HDA PMID:27729395; IDA PMID:32344669; IBA
- WLIM1: enables, HDA PMID:27729395
- WLIM2b: enables, HDA PMID:27729395
- WTF1: enables, IDA PMID:32344669
- XRN4: enables, HDA PMID:27729395; IDA PMID:32344669
- XW6: enables, IDA PMID:32344669; IEA
- Y14: enables, HDA PMID:27729395; IEA; IBA
- ycf4: enables, IDA PMID:32344669
- ZFN1 (zinc finger protein 1): enables, HDA PMID:27729395; IDA PMID:32344669; IBA; IEA
- ZFN2: enables, IDA PMID:32344669; IBA; IEA
- ZFN3: enables, IDA PMID:32344669; IBA; IEA

Genes annotated directly: enables, IBA (237):
AT4G36420, AT1G11900, eIFiso4G2, PUM22, AT5G05430, EMB2745, AT1G52640, PUM9, AT4G26800, AT5G09450, AT4G10070, AT5G65820, AT3G07250, AT1G02370, LOJ, AT1G06270, AT4G19275, U1-70K, PUM10, AT1G52620, AT2G38420, AT1G70190, AT5G43820, PUM12, AT2G19380,
AT1G11710, AT1G09680, AT3G49730, STRS1, AT3G13700, AT2G31150, SR45a, AT3G06480, AT2G03130, AT4G37660, PUM16, EIF2 BETA, AT5G05720, GTA2, AT5G51300, AT5G19210, AT2G25910, AT1G70650, THO2, AT1G28180, DCP5-L, AT1G30290, emb1796, AT5G64490, AT2G40240,
AT2G17975, AT4G21705, AT1G22960, AT4G02820, PRH75, AT1G29600, PUM24, AT5G46380, AT5G55670, AT3G55540, AT2G22100, AT3G11380, AT5G36300, AT4G17915, AT1G07740, AT5G61370, PUM11, AT5G28370, AT2G17033, AT2G15630, AT3G08620, AT3G62540, AT1G03810, RCF3, AT5G27460,
AT5G62370, AT1G05670, RS31a, AT3G06920, PUM20, PUM18, AT1G53330, AT1G55040, AT4G26480, AT1G07590, AT1G28000, AT3G46020, AT5G56140, AT1G09820, AT5G06210, AT4G30990, AT1G09900, RPL12-B, BIR6, AT1G09660, AT3G61520, EMB1006, AT2G27800, SCL28, AT3G02065,
AT1G80550, AT3G02490, LSM1A, AT4G18375, AT5G46680, emb2076, AT5G46100, RH20, EMB1270, AT3G04130, AT3G07290, PUM15, AT1G76940, AT5G53720, PUM17, AT3G06040, DRH1, ARP9, AT5G08310, AT1G19290, AT3G14580, AT5G15280, FCA, AT3G56030, AT2G17140,
AT2G17525, AT3G62470, AT1G28020, AT5G28460, AT4G19890, AT1G80150, AT1G08610, AT4G01400, AT5G19030, AT5G01940, AT5G38730, AT1G21320, AT3G07920, ABH1, EMB3111, AT3G23020, AT1G53460, AT2G21690, AT5G09560, AT3G60960, AT3G48835, PPR336, AT3G48810, RS40, AT2G34210,
AT3G25210, AT5G02860, AT2G28050, AT3G09060, AT2G43370, AT4G13170, AT3G54980, SR30, AT3G16010, AT3G11350, AT4G28010, AT3G17370, AT1G13190, PUM19, LSM1B, EMB2654, AT5G59860, AT5G01110, SR34b, AT3G18020, EMB3101, AT1G55630, AT2G36240, DCP1, AT5G20220,
AT1G02420, AT2G22600, AT1G02060, AT3G55170, AT5G28340, OTP43, PPR40, AT5G03560, AT5G59865, AT2G15980, AT5G54920, AT5G14610, AT4G19260, AT5G14770, AT3G60050, AT4G19360, AT3G08000, AT5G65560, AT5G55840, GR-RBP1, AT5G18475, PUM8, AT1G03560, FLK, AT4G33370,
PUM14, AT5G14820, AT4G19340, AT1G45100, AT5G61990, AT4G37020, AT5G51280, PUM13, PEP, AT1G77340, PUM25, PUM21, AT5G53680, AT1G26500, AT5G14080, AT4G26680, AT1G16830, LSM8, AT3G09160, AT2G20710, AT5G28380, EMB3131, AT2G33730, HEN4, AT5G12100,
AT5G16420, AT4G11690, AT3G10845, AT1G51580, AT2G18520, AT3G48840, AT5G61400, AT4G18150, SCL33, AT2G32630, AT2G17670, KTF1

Genes annotated directly: enables, IEA (26):
- CID9 (CTC-interacting domain 9)
- AT1G74400 (Tetratricopeptide repeat (TPR)-like superfamily protein)
- AT1G48980 (2-oxoglutarate (2OG) and Fe(II)-dependent oxygenase superfamily protein)
- AT5G09340 (Ubiquitin family protein)
- CFIM-25 (homolog of CFIM-25)
- AT2G48000 (Pentatricopeptide repeat (PPR) superfamily protein)
- AT1G53930 (Ubiquitin-like superfamily protein)
- AT1G53945 (polyubiquitin-like protein)
- AT4G25550 (Cleavage/polyadenylation specificity factor, 25kDa subunit)
- AT5G54940 (Translation initiation factor SUI1 family protein)
- CID8 (CTC-interacting domain 8)
- CID13 (CTC-interacting domain 13)
- ECT11 (evolutionarily conserved C-terminal region 11)
- ECT9 (evolutionarily conserved C-terminal region 9)
- UNE6 (LUC7 related protein)
- AT5G17440 (LUC7 related protein)
- AT3G03580 (Tetratricopeptide repeat (TPR)-like superfamily protein)
- RUB3 (ubiquitin-related protein 3)
- AT2G47570 (60S ribosomal protein L18)
- AT4G13650 (Pentatricopeptide repeat (PPR) superfamily protein)
- LARP6c (RNA-binding protein)
- AT4G03120 (C2H2 and C2HC zinc fingers superfamily protein)
- UBQ8 (ubiquitin 8)
- AT1G48195 (Zinc finger C-x8-C-x5-C-x3-H type family protein)
- AT4G39880 (Ribosomal protein L23/L15e family protein)
- AT1G64880 (Ribosomal protein S5 family protein)

Genes annotated directly: enables, IBA; IEA (8):
AT1G51380 AT1G29570 LARP6a CID3 AT1G29560 AT4G11970 La2 AT1G53950

Genes annotated directly: enables, IEA; IBA (18):
AT5G64270, CRS1, AT5G43620, AT5G51410, AT3G04500, AT3G19360, AT2G35430, AT1G32360, AT5G48730, CFM3A, PCFS4, AT3G12130, AT1G68200, AT2G48080, EMB2453, AT1G66500, AT5G06770, AT2G36480

Complexes and other annotated entities (28):
- LSM1-7-PAT1 complex, variant LSM1A-LSM3A-LSM6A-PAT1: enables, NAS PMID:25603932
- LSM1-7-PAT1 complex, variant LSM1A-LSM3A-LSM6A-PAT1H1: enables, NAS PMID:25603932
- LSM1-7-PAT1 complex, variant LSM1A-LSM3A-LSM6A-PAT1H2: enables, NAS PMID:25603932
- LSM1-7-PAT1 complex, variant LSM1A-LSM3A-LSM6B-PAT1: enables, NAS PMID:25603932
- LSM1-7-PAT1 complex, variant LSM1A-LSM3A-LSM6B-PAT1H1: enables, NAS PMID:25603932
- LSM1-7-PAT1 complex, variant LSM1A-LSM3A-LSM6B-PAT1H2: enables, NAS PMID:25603932
- LSM1-7-PAT1 complex, variant LSM1A-LSM3B-LSM6A-PAT1: enables, NAS PMID:25603932
- LSM1-7-PAT1 complex, variant LSM1A-LSM3B-LSM6A-PAT1H1: enables, NAS PMID:25603932
- LSM1-7-PAT1 complex, variant LSM1A-LSM3B-LSM6A-PAT1H2: enables, NAS PMID:25603932
- LSM1-7-PAT1 complex, variant LSM1A-LSM3B-LSM6B-PAT1: enables, NAS PMID:25603932
- LSM1-7-PAT1 complex, variant LSM1A-LSM3B-LSM6B-PAT1H1: enables, NAS PMID:25603932
- LSM1-7-PAT1 complex, variant LSM1A-LSM3B-LSM6B-PAT1H2: enables, NAS PMID:25603932
- LSM1-7-PAT1 complex, variant LSM1B-LSM3A-LSM6A-PAT1: enables, NAS PMID:25603932
- LSM1-7-PAT1 complex, variant LSM1B-LSM3A-LSM6A-PAT1H1: enables, NAS PMID:25603932
- LSM1-7-PAT1 complex, variant LSM1B-LSM3A-LSM6A-PAT1H2: enables, NAS PMID:25603932
- LSM1-7-PAT1 complex, variant LSM1B-LSM3A-LSM6B-PAT1: enables, NAS PMID:25603932
- LSM1-7-PAT1 complex, variant LSM1B-LSM3A-LSM6B-PAT1H1: enables, NAS PMID:25603932
- LSM1-7-PAT1 complex, variant LSM1B-LSM3A-LSM6B-PAT1H2: enables, NAS PMID:25603932
- LSM1-7-PAT1 complex, variant LSM1B-LSM3B-LSM6A-PAT1: enables, NAS PMID:25603932
- LSM1-7-PAT1 complex, variant LSM1B-LSM3B-LSM6A-PAT1H1: enables, NAS PMID:25603932
- LSM1-7-PAT1 complex, variant LSM1B-LSM3B-LSM6A-PAT1H2: enables, NAS PMID:25603932
- LSM1-7-PAT1 complex, variant LSM1B-LSM3B-LSM6B-PAT1: enables, NAS PMID:25603932
- LSM1-7-PAT1 complex, variant LSM1B-LSM3B-LSM6B-PAT1H1: enables, NAS PMID:25603932
- LSM1-7-PAT1 complex, variant LSM1B-LSM3B-LSM6B-PAT1H2: enables, NAS PMID:25603932
- Nuclear cap-binding complex: enables, NAS PMID:11525733
- WHY1 complex: enables, IDA PMID:27729395
- WHY2 complex: enables, IDA PMID:27729395
- WHY3 complex: enables, IDA PMID:27729395

Further genes annotated to more specific terms (44):
- ACO1
- ACO2
- ACO3 (aconitase 3)
- AT1G02270 (Calcium-binding endonuclease/exonuclease/phosphatase family)
- AT1G31500 (DNAse I-like superfamily protein)
- AT1G31530 (DNAse I-like superfamily protein)
- AT1G33370 (tRNA-Gly)
- AT1G57290 (tRNA-Tyr)
- AT1G57350 (tRNA-Tyr)
- AT1G57410 (tRNA-Tyr)
- AT1G60080 (3'-5'-exoribonuclease family protein)
- AT1G73875 (DNAse I-like superfamily protein)
- AT2G05315 (tRNA-Phe)
- AT2G07745 (tRNA-Tyr)
- AT2G07792 (tRNA-Tyr)
- AT2G34985 (tRNA-Thr)
- AT3G03870 (uncharacterized protein)
- AT3G18500 (DNAse I-like superfamily protein)
- AT3G18680 (Amino acid kinase family protein)
- AT3G46870 (Pentatricopeptide repeat (PPR) superfamily protein)
- AT3G58560 (DNAse I-like superfamily protein)
- AT3G58580 (DNAse I-like superfamily protein)
- AT4G10080 (uncharacterized protein)
- AT4G13530 (uncharacterized protein)
- AT5G08720 (polyketide cyclase/dehydrase/lipid transporter)
- AT5G11350 (DNAse I-like superfamily protein)
- AT5G18130 (uncharacterized protein)
- CER7 (3'-5'-exoribonuclease family protein)
- EMB3123 (PPR containing protein)
- ERF1-1 (eukaryotic release factor 1-1)
- ERF1-2 (eukaryotic release factor 1-2)
- ERF1-3 (eukaryotic release factor 1-3)
- GRP20 (glycine-rich protein 20)
- MRL1 (Pentatricopeptide repeat (PPR) superfamily protein)
- PAB1
- PAB3 (poly(A) binding protein 3)
- PAB5 (poly(A)-binding protein 5)
- PAB6 (poly(A) binding protein 6)
- PAB7 (poly(A) binding protein 7)
- PrfB3 (peptide chain release factor)
- RRP45a (ribonuclease PH45A)
- URS0000409697_3702
- URS000044BDB3_3702
- URS00006CCCE9_3702
